Organism: Danio rerio
Source: Gene Ontology annotations
Aspect: molecular function
Evidence codes: IBA biological aspect of ancestor; IEA electronic annotation

Genes annotated directly (2):
- piga: enables, IEA; IBA
- pigp: enables, IEA

GO term: phosphatidylinositol N-acetylglucosaminyltransferase activity
Catalysis of the reaction: UDP-N-acetyl-D-glucosamine + phosphatidylinositol = UDP + N-acetyl-D-glucosaminylphosphatidylinositol.
Identifier: GO:0017176
Parent terms: is a acetylglucosaminyltransferase activity
